Cell type: Neural stem/precursor cells
Species: Mus musculus
Database: PanglaoDB
Organ: Brain
Germ layer: Ectoderm

Canonical markers (28):
Aldoc, Apoe, Arx, Ascl2, Ccnd2, Dcx, Dlx1, Dlx2, Dynlt1c, Eomes, Gfap, Hes5, Hopx, Id4, Igf1r, Neurod1, Pou3f4, Prom1, Prss56, Rnd3, S100a6, Slc1a3, Sox1, Sox2, Sox3,
Sox9, Sp8, Sp9

Other markers (30):
S100b, Rbm3, Shox2, Isg15, Ifi44, Cbx3, Tmtc4, Dll3, Neurog2, Mgat5, Plekhh2, Pbk, Ppp1r17, Otx1, Dbx1, Parp12, P2rx7, Tox3, Neurog1, Nxph1, Pitx2, Neurod4, Ifit1, Nhlh1, Barhl2,
Lhx9, Tlr3, Dlx5, Igfbp3, Inafm2
